Gene list: Multiple self healing squamous epithelioma
Species: Homo sapiens
Database: Enrichr library Rare Diseases AutoRIF ARCHS4 Predictions
Set type: genes associated with a disease
Resource: https://amp.pharm.mssm.edu/geneshot/

Genes (200):
ABCA8, AC013461.1, ADAM33, ADAMTS2, ADAMTS9, ADAMTSL4, ADGRA2, ADGRD1, AFF4, AMOTL1, ANGPTL1, ANGPTL2, ANO6, AOPEP, ARHGAP10, ARHGAP31, ARHGEF11, ARHGEF17, ASAP3, ATN1, BMP1, C1QTNF1, C1R, C1S, CALCOCO1,
CAPN3, CAST, CCDC80, CD81, CDC42BPB, CLMP, CNOT12, COL12A1, COL15A1, COL16A1, COL3A1, COL5A1, COL5A2, CRISPLD2, CRTAP, CTNNA1, CTNND1, CYBRD1, CYFIP1, DAB2, DAB2IP, DCHS1, DCN, DDR2, DENND2B,
DES, DOCK1, DSC3, DSP, DST, DYNC1H1, ECM2, EHD2, EMILIN1, EMP1, EPAS1, EVC, FAT4, FBLN2, FBN1, FHL1, FKBP9, FMOD, FOSL2, FSTL1, FYCO1, GABRE, GNS, GPR107, H6PD,
HAND2, HDLBP, HERC2, HSPB6, HTRA1, HTRA3, IL1R1, ISLR, ITGA7, ITGB5, ITPKC, ITPRIPL2, JCAD, KANK2, KCTD11, KIAA1671, KIF13A, KIF1C, KLF9, LAMA2, LAMA4, LAMB1, LAMB2, LAMC1, LAMP1,
LIMS2, LMCD1, LMOD1, LPP, LRP1, LRRC32, LTBP4, MAP3K6, MAP4, MAST2, MATN2, MFN2, MMP14, MRC2, MXRA5, MXRA8, MYH11, MYL9, MYLK, MYO1C, MYOM3, NCKAP1, NDST1, NEURL1B, NFE2L1,
NFIC, NFIX, NID1, NUCB1, NUMA1, OGN, OSMR, PALLD, PALM2AKAP2, PARVA, PCOLCE, PDE4DIP, PDGFRB, PFKFB3, PGM5, PHLDB1, PINK1, PLEKHM2, PLPP3, PMP22, PODN, PPP1R12B, PRRX1, PTGFRN, PTGIS,
PTK7, PTPRM, PXDC1, RAB3IL1, RHOQ, SAMD4A, SASH1, SCARA5, SELENON, SETD7, SH3PXD2A, SH3PXD2B, SLC12A4, SLIT3, SMOC2, SMTN, SNX33, SNX9, SORBS1, SORBS3, SPARC, SPSB1, SPTBN1, SSPN, SVEP1,
SVIL, SYNM, TANC1, TEAD1, TIMP2, TLN2, TMBIM1, TMEM63B, TMTC1, TNS1, TNS2, TNS3, TNXB, TRIM29, TRIO, TRIP10, TSPAN9, UBR4, VEGFA, VPS13D, WI2-1896O14.1, YAP1, ZBTB47, ZCCHC24, ZSWIM8
